negative regulation of cytokine production involved in inflammatory response
Gallus gallus, Gene Ontology annotations

Any process that stops, prevents or reduces the frequency, rate or extent of cytokine production involved in inflammatory response.

Identifier: GO:1900016
Parent terms: is a negative regulation of cytokine production; is a regulation of cytokine production involved in inflammatory response
Regulates: negatively regulates cytokine production involved in inflammatory response
Aspect: biological process
Evidence codes: IBA biological aspect of ancestor; IEA electronic annotation; ISS sequence or structural similarity

Genes annotated directly (2):
- CHRNA7 (cholinergic receptor nicotinic alpha 7 subunit): involved in, ISS
- MACIR (macrophage immunometabolism regulator): involved in, IBA

Genes annotated directly: involved in, IEA (10):
- ABCD2 (ATP binding cassette subfamily D member 2)
- NFKB1 (nuclear factor kappa B subunit 1)
- JAK2 (Janus kinase 2)
- ADCY7 (adenylate cyclase 7)
- APPL2 (adaptor protein, phosphotyrosine interacting with PH domain and leucine zipper 2)
- PDCD4 (programmed cell death 4)
- HMOX1 (heme oxygenase 1)
- A0A8V0YXK2
- CHID1 (chitinase domain containing 1)
- ZC3H12A (zinc finger CCCH-type containing 12A)
